thiamine pyrophosphate transmembrane transporter activity
Caenorhabditis elegans, Gene Ontology annotations

Enables the transfer of thiamine pyrophosphate a substance from one side of a membrane to the other.

Identifier: GO:0090422
Synonyms: thiamine diphosphate transporter activity
Parent terms: is a thiamine transmembrane transporter activity; is a organophosphate ester transmembrane transporter activity; is a quaternary ammonium group transmembrane transporter activity
Aspect: molecular function
Evidence codes: IBA biological aspect of ancestor

Genes annotated directly (1):
- hpo-12 (Mitochondrial thiamine pyrophosphate carrier): enables, IBA
